TP53 (tumor protein p53)
Homo sapiens, ChEA3 tissue library, lymphatic

Content: genes co-expressed with the factor in samples of this tissue

Co-expressed genes (300):
NCAPH PLK1 CDCA8 KIF11 CKAP2 CCNB2 DLGAP5 KIF18B CIP2A ARHGAP11A TPX2 NUSAP1 SKA3 HJURP CCNA2 CDC20 CDC45 GTSE1 CCNB1 RACGAP1 AURKB CDCA5 KPNA2 NEK2 CDCA2
FIP1L1 ESPL1 RAD51 KIF15 FBXO5 CKAP2L ASF1B RP11-424C20.2 DTL NCAPD2 POLR2A KIF24 MCM2 KIF2C KIFC1 SPC25 ORC1 ARHGDIB CDC25C BUB1 PSME3 TRAIP UBE2C EXO1 ZWINT
TTK R3HDM1 PLK4 GINS2 TUBB VPS33A AURKA HCFC1 RRM2 FOXM1 SKA2 KNL1 MKI67 USP39 PRR11 FEN1 ESCO2 TTF2 SGO2 IMMT SKA1 THRAP3 GLE1 TPGS2 ACTB
CDK1 FARSA ERCC6L DPF2 WDR76 KIF18A TYMS MTFR2 RHNO1 SPDL1 CDKN3 LEO1 CDCA7 DEPDC1B FANCI NUF2 LRR1 HNRNPC MCM3 KNSTRN HNRNPK SAMM50 ARPC2 SAP130 XRCC1
WDR62 NUP62 RBL1 BIRC5 ACTR3 KIF20B BUB1B HROB ZNF346 CMTM1 KIF23 STIL RAB8A KIF22 ANP32E POLE2 C4orf46 CBX5 MAD2L1 CDK6 KIF4A TCF19 MELK CDCA4 DSCC1
CENPO RAD51AP1 TK1 PTDSS1 TOP2A RTL10 UHRF1 CAP1 MAPRE2 KIF20A CDC6 TTLL5 NRM FANCF PKMYT1 LBR VRK1 DCLRE1B SAE1 PSMB2 AC243687.1 POLH LIN9 ASPM TDP1
POLD3 CAPRIN1 LASP1 CENPE MCM7 BUD13 NUP93 PPP2R5D GINS1 MIS18A RAC2 NFYA CENPP RAD54L E2F2 CASP2 RAE1 POLDIP3 POLQ MIEF1 SMC2 SHCBP1 HPS3 POC1A POLE3
STMN1 PAFAH1B3 NONO HMGN2 MCM6 FUBP1 WDHD1 CENPL RAD18 HMGB2 INIP XRCC6 NCAPG2 ATAD5 PSMD11 KIF2A NDC1 HYLS1 HOMEZ MSN HIF1AN TRIP13 UNG MARS1 PRPS2
RUMY3 MYO1G MCM5 DBF4B ATXN10 TICRR SUPT20H PBK CHEK1 PPP1CA E2F7 E2F8 NCAPG BRCA1 KDM5B CENPU CASP3 TIMELESS RAN CFL1 LIG1 LIN54 PFN1 DCK RP11-307P22.1
PIMREG WDR1 RFWD3 MCM10 CDCA3 KIF14 NUP88 CENPS-CORT CKAP5 SRPK1 CORO1A DCAF7 NEIL3 RBBP4 SMC4 ZNF227 HAUS8 GMNN HNRNPR TRIM59 CHAC2 INCENP ACTG1P11 ACTG1P2 RUMY2
GMEB1 INTS9 BRCC3 NEK2P4 SEPTIN6 SHMT2 BRIP1 RFC2 MED1 SAAL1 PTTG1 RHOA EYA3 USP38 EDC3 RNF4 PROSER1 SUV39H2 RFC5 VCF1 ZFP1 AUNIP ACTR8 RNASEH2A UBE2T
RFT1 DCP1B POP1 PRIM1 TRBC1 GOT2P2 OIP5 ACAT2 NUP160 AP3B1 RFC1 EIPR1 G3BP1 TUBG1 IL32 IRF5 IRF2 NUP50 TEDC2 PARPBP H4C3 DYM ENO1 FDFT1 AP3M1
